# AP006621.5

Organism: Homo sapiens
Source: miEAA, NPInter precursor

microRNAs (4):
hsa-mir-421 hsa-mir-6838 hsa-mir-150 hsa-mir-216b
